Organism: Homo sapiens
Source: Enrichr library CORUM
Set type: subunits of a protein complex or assembly
Resource: http://mips.helmholtz-muenchen.de/genre/proj/corum/

Genes (13):
- SSRP1 (structure specific recognition protein 1)
- H2AX (H2A.X variant histone)
- PABPC1P4 (poly(A) binding protein cytoplasmic 1 pseudogene 4)
- H4C16 (H4 histone 16)
- HSPA5 (heat shock protein family A (Hsp70) member 5)
- LOC440577
- EIF3L (eukaryotic translation initiation factor 3 subunit L)
- SSB (small RNA binding exonuclease protection factor La)
- CALR (calreticulin)
- H2BC26 (H2B clustered histone 26)
- CALM1 (calmodulin 1)
- HNRNPR (heterogeneous nuclear ribonucleoprotein R)
- SUPT16H (SPT16 homolog, facilitates chromatin remodeling subunit)

Gene list: H2AX complex, isolated from cells without IR exposure (human)
